# GSX1 (GS homeobox 1)

Organism: Homo sapiens
Source: ChEA3 tissue library, ovary
Content: genes co-expressed with the factor in samples of this tissue

Co-expressed genes (300):
MTND6P20, MTND2P20, MTCYBP15, MTND5P23, PABPC1P12, OR51P1P, MTND2P18, ACTR3BP2, RPL5P21, REG1CP, RP11-68D16.2, NEFMP1, DUX4L17, AC010967.1, MTND6P15, RP11-234B24.5, CFAP53P1, MTND6P14, RP11-59E19.3, CCNT2P1, MTCO2P33, MTND5P29, MTND6P16, MTCYBP20, MTATP6P23,
RP11-1217F2.18, MTND2P19, RP11-1E11.2, MTND5P17, MTND2P22, HNF4GP1, MTND2P33, AC009091.1, MTND5P24, RP11-605F14.2, MTND4P1, GLYCAM1, LCE1A, MTND6P10, MPTX1, MTND2P4, FMO10P, MTATP6P25, SGO1P2, AC144838.2, RP11-417J1.3, MTND6P25, OR11H5P, RP11-335L23.2, AC018717.2,
DUX4L18, MED15P7, MTND2P13, DUX4L19, MTND6P2, RP11-173M1.3, PABPC1P6, SLC4A1APP2, MTND4P8, KIAA1328, ZNF965P, LL22NC03-123E1.5, RP11-189G24.2, MTND1P30, DUX4L16, PRR23B, RP11-1277H1.3, ASTN2, PCSK5, ARMC10, IGHVII-30-43, COL11A2P1, AC073072.6, MTATP6P18, DUX4L25,
RP11-375A20.1, RPAP2, IGHVIII-13-1, MTATP6P14, AC062016.2, MTND2P15, MTND4P2, ABCD1P2, MIPOL1, OR10C1, AC092578.1, VN1R7P, NOPCHAP1, CTA-369K23.1, MTCYBP12, CTB-60E11.11, RP11-362I1.2, KNOP1P1, OR5AP1P, NUP210P1, WBP1LP6, MTND5P18, MTCYBP19, CRPP1, RP11-814E24.1,
MROH4P, KLK15, MTND2P7, RP11-740C1.2, MTND1P26, OR8L1P, RP11-182E14.1, REXO1L1P, CBX1P5, PHB1P17, CT476828.21, CT476828.5, RP1-90J4.3, RP11-114H7.2, PRR13P7, KB-1582A10.2, BLOC1S6, MTCO2P18, MTCO1P49, MTCO2P25, MTND5P33, SEC63P2, HMGN1P19, NUPR1, EIF2AP4,
GNRHR2, BSX, WDR95P, MTCO2P6, STK33, MTCO3P38, ASB3, RP11-536C10.13, RP11-432M8.15, MYLK3, EIF4BP4, YIPF4, REXO1L8P, RP11-583F24.7, RP11-1217F2.17, OR4K16P, PNPT1P2, TRIM60P13, CCDC125, MAB21L3, RP11-567B20.2, CTD-2557P19.4, RP11-361M4.1, SPATA31E2P, RP11-377H23.1,
AC012075.1, MRE11P1, CT476828.20, MTND1P33, CHP2, MTCO1P8, AC105443.2, PABPC1P8, RP11-775E10.1, BTF3L4P4, MTCO1P48, EPB41L4A, CCDC122, MTND2P30, MTND6P9, PPP1R26P3, MTND5P30, OR5BN1P, PDE12, RP11-68E19.1, SERPINB8P1, OR12D3, SLC66A2P1, RP11-572P18.2, CTD-2267G17.2,
SLC20A1P1, AC130464.1, CLUHP5, PPP1R26P2, HNRNPA1P54, RP11-536C10.20, SIGLEC21P, MTND3P22, E2F4P1, OR51A5P, AC009313.2, TBC1D8B, ASB10, C12orf76, RP11-778D9.9, VN1R33P, MTND1P31, RP11-609L3.2, CLN5, RP11-360A9.3, CTD-2008O4.1, CCT6B, AC007326.1, CTD-2195M18.2, ADAMTSL3,
MARK2P10, RIMBP3, MTND1P24, KLRD1, RP11-432M8.7, ZNF519, MTATP6P3, MTCO3P39, AL691477.1, NEGR1, OR7E23P, NANOGNBP1, NECTIN4-AS1, PPP1R26P5, ABCC9, FMO11P, FRG2IP, FSIP2, PCDHA4, U82671.8, OR7E53P, DPPA4, OR2J4P, MTATP6P9, OR7E156P,
OR7E106P, FAM166AP1, TCAF2, MTND4P28, VN1R64P, HLA-DQA1, HHLA2, MTCO2P7, PRSS59P, RP3-522P13.2, UBQLN4P2, STAG2, RP11-169K19.1, FAM228B, OR2G1P, AF254982.2, IRF5P1, AC009060.1, EI24P4, AC006355.3, OR5M12P, CR769776.3, HELB, SOD2, MTND4P31,
TUBB8P4, MROH7, OR4C49P, RP1-43O17.1, AC092933.4, MTCO1P23, MICC, RP11-8J9.5, RP3-508D13.1, OR52J1P, OR5W1P, RP11-107P7.1, OPHN1, ADAMTS4, MTCO3P7, MTND1P17, KB-288A10.17, CYP2G2P, ATXN3, CYCSP53, GP9, TMEM106B, AC006326.3, L2HGDH, LCE4A,
CDC27P3, NNT, FAM241A, OR10J9P, UBE2D3P4, RP11-393B14.2, MTND6P8, PLA2G2E, ZNF506, POU2AF1, AK6P1, MYCLP2, AL596220.1, RP11-44N17.2, AC084121.17, OR7E16P, AL132640.1, ACTR3BP5, RP11-81B23.1, VN1R17P, MORC4, AC093826.1, OR2AH1P, LINC02914, RP11-953B20.2
